Organism: Mus musculus (genes given as human orthologs)
Source: Harmonizome dataset WikiPathways Pathways
Set type: pathway

Genes (13):
ALOX5, CAT, FADS2, GPX6, GSR, KMO, MTHFR, MTR, PNPO, PTGDS, PTGES, PTGIS, XDH

Gene list: Folic Acid Network(Mus musculus)
Link: http://www.wikipathways.org/instance/WP1273_r82696
